# DNAJC7

Organism: Homo sapiens
Source: miEAA, miRTarBase mature

microRNAs (2):
hsa-miR-877-3p, hsa-miR-181a-5p
